Relations of Homo sapiens ZMYM3 in curated interaction databases, through Pathway Commons

ZMYM3 interacts with ABRAXAS1 (BioGRID) [PMID 28242625]; APP (BioGRID) [PMID 21832049]; ATP5PB (IntAct/BioGRID) [PMID 26186194, 28514442, 33961781]; ATP5PF (BioGRID) [PMID 33961781]; BABAM2 (BioGRID) [PMID 28242625]; BRCA1 (BioGRID) [PMID 28242625]; BRD1 (BioGRID) [PMID 31753913]; BUD23 (BioGRID) [PMID 22939629]; BZW1 (BioGRID) [PMID 26344197]; CBX1 (IntAct/BioGRID) [PMID 24981860, 26496610, 35271311]; CBX3 (IntAct/BioGRID) [PMID 27705803, 34079125]; CBX5 (IntAct/BioGRID) [PMID 20562864]; CDK6 (IntAct/BioGRID) [PMID 22094256]; CENPA (BioGRID) [PMID 34079125]; CHD3 (BioGRID) [PMID 35831314]; CHD4 (BioGRID/HPRD) [PMID 12493763, 28242625, 32744500, 35831314]; CNGA3 (IntAct/BioGRID) [PMID 28514442, 33961781]; CUL3 (BioGRID) [PMID 35563538]; DIS3L2 (BioGRID) [PMID 35831314]; DISC1 (IntAct) [PMID 31413325]; DOT1L (BioGRID) [PMID 35850772]; DYNLL1 (IntAct/BioGRID) [PMID 20360068, 26496610, 33961781, 35271311]; DYNLL2 (BioGRID) [PMID 33961781, 35271311]; ERAP1 (IntAct/BioGRID) [PMID 30021884]; ESR1 (IntAct/BioGRID) [PMID 31527615].
ZMYM3 interacts with ESR2 (BioGRID) [PMID 29509190]; FBLN5 (HPRD) [PMID 12493763]; FEV (IntAct/BioGRID) [PMID 35140242]; FOXG1 (IntAct/BioGRID) [PMID 25609649]; FOXJ2 (IntAct/BioGRID) [PMID 25609649]; FOXP4 (IntAct/BioGRID) [PMID 25609649]; FOXQ1 (IntAct/BioGRID) [PMID 25609649]; FTO (BioGRID) [PMID 35831314]; GAN (IntAct/BioGRID) [PMID 28514442, 33961781]; GGH (BioGRID) [PMID 26186194]; GLI1 (IntAct/BioGRID) [PMID 25609649]; GPHA2 (BioGRID) [PMID 26186194, 33961781]; GPR17 (BioGRID) [PMID 33961781]; GRM1 (IntAct/BioGRID) [PMID 30021884]; GTF2I (IntAct/BioGRID/HPRD) [PMID 12493763, 24722188, 26275350, 35831314]; GTF2IRD1 (IntAct/BioGRID) [PMID 26275350]; H2AC4 (BioGRID) [PMID 27248496]; H2AC8 (BioGRID) [PMID 27248496]; H2AX (BioGRID) [PMID 28242625]; H2AZ1 (BioGRID) [PMID 35271311]; H2BC10 (BioGRID) [PMID 34079125]; H2BC21 (IntAct/BioGRID) [PMID 30021884, 35271311]; H2BC3 (BioGRID) [PMID 27248496]; H2BC4 (BioGRID) [PMID 34079125]; H2BC6 (BioGRID) [PMID 34079125].
ZMYM3 interacts with H2BC7 (BioGRID) [PMID 34079125]; H2BC8 (BioGRID) [PMID 34079125]; H3-3A (BioGRID) [PMID 36089195]; H3-3B (BioGRID) [PMID 36089195]; H3C1 (BioGRID) [PMID 36089195]; H3C10 (BioGRID) [PMID 36089195]; H3C11 (BioGRID) [PMID 36089195]; H3C12 (BioGRID) [PMID 36089195]; H3C2 (BioGRID) [PMID 36089195]; H3C3 (BioGRID) [PMID 36089195]; H3C4 (BioGRID) [PMID 36089195]; H3C6 (BioGRID) [PMID 36089195]; H3C7 (BioGRID) [PMID 36089195]; H3C8 (BioGRID) [PMID 36089195]; H4C1 (BioGRID) [PMID 27248496, 30804502]; H4C11 (BioGRID) [PMID 27248496, 30804502]; H4C12 (BioGRID) [PMID 27248496, 30804502]; H4C13 (BioGRID) [PMID 27248496, 30804502]; H4C14 (BioGRID) [PMID 27248496, 30804502]; H4C15 (BioGRID) [PMID 27248496, 30804502]; H4C16 (BioGRID) [PMID 27248496, 30804502]; H4C2 (BioGRID) [PMID 27248496, 30804502]; H4C3 (BioGRID) [PMID 27248496, 30804502]; H4C4 (BioGRID) [PMID 27248496, 30804502]; H4C5 (BioGRID) [PMID 27248496, 30804502].
ZMYM3 interacts with H4C6 (BioGRID) [PMID 27248496, 30804502]; H4C8 (BioGRID) [PMID 27248496, 30804502]; H4C9 (BioGRID) [PMID 27248496, 30804502]; HDAC1 (IntAct/BioGRID) [PMID 23752268, 26496610, 28242625, 28514442, 33961781, 34709266 and 2 more]; HDAC2 (IntAct/BioGRID/HPRD) [PMID 12493763, 21258344, 28242625, 35271311, 35831314]; HDAC3 (IntAct/BioGRID) [PMID 21258344]; HDAC6 (IntAct/BioGRID) [PMID 23752268]; HMG20B (BioGRID/HPRD) [PMID 12493763, 35831314]; HMGA1 (BioGRID) [PMID 35271311]; HNF4A (IntAct/BioGRID) [PMID 35140242]; HNRNPH1 (BioGRID) [PMID 26760575]; HTR4 (HPRD) [PMID 12493763]; INSRR (BioGRID) [PMID 33961781]; IPO5 (BioGRID) [PMID 35831314]; KAT5 (IntAct) [PMID 32814053]; KDM1A (BioGRID/HPRD) [PMID 12493763, 16079794, 28242625, 34079125, 34709266, 35831314]; KLF12 (IntAct/BioGRID) [PMID 35140242]; KLF16 (IntAct/BioGRID) [PMID 35140242]; KLF8 (IntAct/BioGRID) [PMID 35140242]; LMBR1L (BioGRID) [PMID 31073040]; LMO3 (IntAct) [PMID 32814053]; LPAR1 (BioGRID) [PMID 26186194]; MACROH2A1 (BioGRID) [PMID 28242625]; MEN1 (BioGRID) [PMID 35850772]; MIDEAS (IntAct/BioGRID) [PMID 26496610].
ZMYM3 interacts with MOV10 (BioGRID) [PMID 22658674]; MTA1 (BioGRID/HPRD) [PMID 12493763, 35831314]; MTA2 (BioGRID/HPRD) [PMID 12493763, 35831314]; MXD3 (IntAct/BioGRID) [PMID 28514442, 33961781]; MYC (BioGRID) [PMID 29467282, 35013218]; MYCN (BioGRID) [PMID 35013218]; NFATC1 (IntAct/BioGRID) [PMID 25609649]; NOL4 (BioGRID) [PMID 33961781]; NUCKS1 (BioGRID) [PMID 35271311]; NUDCD2 (BioGRID) [PMID 32665550]; NUMA1 (BioGRID) [PMID 35271311]; NUP43 (BioGRID) [PMID 37689310]; NXF1 (BioGRID) [PMID 22658674]; PARP1 (BioGRID) [PMID 34079125]; PAX6 (IntAct/BioGRID) [PMID 35140242]; PCK2 (IntAct/BioGRID) [PMID 28514442, 33961781]; PHF21A (BioGRID) [PMID 34709266]; PLEKHA4 (BioGRID) [PMID 31091453]; POLR1G (BioGRID) [PMID 34079125]; PRG2 (BioGRID) [PMID 26186194, 33961781]; RAD18 (BioGRID) [PMID 28242625]; RBBP4 (BioGRID/HPRD) [PMID 12493763, 35831314]; RBBP7 (BioGRID/HPRD) [PMID 12493763, 35831314]; RCOR1 (BioGRID/HPRD) [PMID 12493763, 28242625, 33961781, 34709266, 35831314]; RCOR2 (BioGRID) [PMID 28242625].
ZMYM3 interacts with RCOR3 (BioGRID) [PMID 28242625]; REEP5 (IntAct/BioGRID) [PMID 26496610]; RNF2 (BioGRID) [PMID 24457600]; RNF4 (BioGRID) [PMID 29180619]; S1PR1 (BioGRID) [PMID 33961781]; SETDB1 (IntAct) [PMID 32814053]; SIN3A (BioGRID/HPRD) [PMID 12493763, 35831314]; SIRT7 (BioGRID) [PMID 22586326]; SNRNP35 (HPRD) [PMID 12493763]; SPG21 (BioGRID) [PMID 35831314]; SUMO1 (BioGRID) [PMID 25133527]; SUMO2 (BioGRID) [PMID 25133527, 32786267]; TAF1 (BIND) [PMID 12808131]; TBX5 (BioGRID) [PMID 35182466]; TERF2IP (BioGRID) [PMID 34079125]; TGFB3 (IntAct/BioGRID) [PMID 30021884]; THOC2 (BioGRID) [PMID 22939629]; TIPARP (BioGRID) [PMID 35439318]; TJP2 (BioGRID) [PMID 22939629]; TRIM67 (BioGRID) [PMID 36215168]; TSPYL6 (IntAct/BioGRID) [PMID 28514442, 33961781]; UBB (BioGRID) [PMID 28242625]; UBQLN1 (BioGRID) [PMID 26344197]; UBQLN2 (BioGRID) [PMID 26344197]; UIMC1 (BioGRID) [PMID 28242625].
ZMYM3 interacts with USP14 (BioGRID) [PMID 30425250]; WDHD1 (BioGRID) [PMID 22939629]; WNT9B (IntAct/BioGRID) [PMID 30021884]; YWHAG (IntAct/BioGRID) [PMID 32814053, 35831314]; YY1 (IntAct/BioGRID) [PMID 35140242]; ZBTB2 (BioGRID) [PMID 33301849]; ZMYM2 (BioGRID/HPRD) [PMID 12493763, 28242625, 32891193, 33961781, 35831314]; ZMYM4 (IntAct/BioGRID) [PMID 27705803, 28242625]; ZNF202 (IntAct/BioGRID) [PMID 28514442, 33961781]; ZNF217 (BioGRID) [PMID 35831314]; ZNF330 (BioGRID) [PMID 34079125]; ZRANB1 (BioGRID) [PMID 35944360]; ZSCAN5A (BioGRID) [PMID 33961781].
ZMYM3 is in a complex with CHD3 (CORUM) [PMID 12493763]; CHD4 (CORUM) [PMID 12493763]; GSE1 (CORUM) [PMID 12493763]; GTF2I (CORUM) [PMID 12493763]; HDAC1 (CORUM) [PMID 12493763]; HDAC2 (CORUM) [PMID 12493763]; HMG20B (CORUM) [PMID 12493763]; KDM1A (CORUM) [PMID 12493763]; MTA1 (CORUM) [PMID 12493763]; MTA2 (CORUM) [PMID 12493763]; PHF21A (CORUM) [PMID 12493763]; RBBP4 (CORUM) [PMID 12493763]; RBBP7 (CORUM) [PMID 12493763]; RCOR1 (CORUM) [PMID 12493763]; SIN3A (CORUM) [PMID 12493763]; ZMYM2 (CORUM) [PMID 12493763]; ZNF217 (CORUM) [PMID 12493763].